Gene set: inorganic phosphate transmembrane transporter activity
Species: Homo sapiens
Database: Harmonizome dataset GO Molecular Function Annotations
Description: Catalysis of the transfer of a inorganic phosphate from one side of a membrane to the other, up its concentration gradient. The transporter binds the solute and undergoes a series of conformational changes. Transport works equally well in either direction and is driven by a chemiosmotic source of energy. Chemiosmotic sources of energy include uniport, symport or antiport. (Gene Ontology, GO_0005315)
Link: http://amigo.geneontology.org/amigo/term/GO:0005315
Set type: molecular function
Association: gene-molecular function associations from curated gene annotations
Measurement: association by literature curation

Genes (4):
- ANKH (ANKH inorganic pyrophosphate transport regulator)
- SLC17A7 (solute carrier family 17 member 7)
- SLC20A1 (solute carrier family 20 member 1)
- SLC20A2 (solute carrier family 20 member 2)
